Organism: Xenopus laevis
Source: Xenbase phenotype annotations

Genes whose perturbation gives this phenotype (1):
- prickle3.L (prickle homolog 3 L homeolog): mRNA injection PMID:27062996

Phenotype: abnormally localised gastrocoel roof plate
An abnormally localised gastrocoel roof plate.
Identifier: XPO:0126594
Synonyms: abnormal position of gastrocoel roof plate
